Gene set: response to fibroblast growth factor
Species: Homo sapiens
Database: Harmonizome dataset GO Biological Process Annotations 2025
Description: Any process that results in a change in state or activity of a cell or an organism (in terms of movement, secretion, enzyme production, gene expression, etc.) as a result of a fibroblast growth factor stimulus. (Gene Ontology, GO_0071774)
Link: http://amigo.geneontology.org/amigo/term/GO:0071774
Set type: biological process
Association: gene-biological process associations from curated gene annotations
Measurement: association by literature curation

Genes (20):
- DLL4 (delta like canonical Notch ligand 4)
- EGR3 (early growth response 3)
- ZFP36L2 (ZFP36 like 2 zinc finger CCCH-type)
- KCNH8 (potassium voltage-gated channel subfamily H member 8)
- CD44 (CD44 molecule (IN blood group))
- ZFP36 (ZFP36 zinc finger CCCH-type)
- ITGB1BP1 (integrin subunit beta 1 binding protein 1)
- CXCL8 (C-X-C motif chemokine ligand 8)
- ZFP36L1 (ZFP36 like 1 zinc finger CCCH-type)
- SPAM1 (sperm adhesion molecule 1)
- CCL2 (C-C motif chemokine ligand 2)
- FGFR1 (fibroblast growth factor receptor 1)
- HYAL2 (hyaluronidase 2)
- CRIPTO3 (cripto, EGF-CFC family member 3)
- NR4A1 (nuclear receptor subfamily 4 group A member 1)
- IER2 (immediate early response 2)
- CCL5 (C-C motif chemokine ligand 5)
- DSTYK (dual serine/threonine and tyrosine protein kinase)
- TBX1 (T-box transcription factor 1)
- NDNF (neuron derived neurotrophic factor)
